Nicotinic acetylcholine receptor subunits (NACHR)
Drosophila melanogaster, FlyBase gene groups

Identifier: FBgg0000202
Parent terms: subgroup of Ligand-gated ion channels (LGIC); subgroup of Non-selective cation channel subunits (NSCC); subgroup of Acetylcholine receptors (ACHR)

Members (10):
nAChRbeta2 nAChRalpha7 nAChRbeta1 nAChRalpha2 nAChRalpha1 nAChRalpha6 nAChRalpha3 nAChRbeta3 nAChRalpha4 nAChRalpha5
